Organism: Homo sapiens
Source: Harmonizome dataset HMDB Metabolites of Enzymes
Set type: metabolite
Association: protein-metabolite associations by manual literature curation
Measurement: association by literature curation

Genes (108):
AGK, AKAP13, ARAF, ARHGAP29, ARHGAP45, ARHGEF2, ARHGEF28, AWAT1, AWAT2, BRAF, CDC42BPA, CDC42BPB, CDC42BPG, CDIPT, CDS1, CDS2, CEL, CHPT1, CIT, DAGLA, DAGLB, DEF8, DGAT1, DGAT2, DGAT2L6,
DGKA, DGKB, DGKD, DGKE, DGKG, DGKH, DGKI, DGKK, DGKQ, GAL3ST1, GMIP, KSR1, KSR2, LIPC, LIPE, LIPF, LIPG, LPL, MOGAT1, MOGAT2, MOGAT3, MYO9B, PCYT1A, PGS1, PITPNM1,
PLCB1, PLCB2, PLCB3, PLCB4, PLCD1, PLCD3, PLCD4, PLCE1, PLCG1, PLCG2, PLCH1, PLCH2, PLCZ1, PLEKHM1, PLEKHM3, PLPP1, PLPP2, PLPP3, PNLIP, PNLIPRP1, PNLIPRP2, PNLIPRP3, PNPLA2, PNPLA3, PNPLA4,
PRKCA, PRKCB, PRKCD, PRKCE, PRKCG, PRKCH, PRKCI, PRKCQ, PRKCZ, PRKD1, PRKD2, PRKD3, RAF1, RAPGEF2, RASGRP1, RASGRP2, RASGRP4, RASSF1, ROCK1, ROCK2, SGMS1, SGMS2, SLC27A1, STAC3, TNS2,
TRPC3, TRPC6, TRPC7, UNC13A, UNC13B, UNC13C, VAV2, VAV3

Gene list: DG(20:1n9/0:0/18:2n6)
Link: http://www.hmdb.ca/metabolites/HMDB56220
